apoptotic signaling pathway
Mus musculus, Gene Ontology annotations

The series of molecular signals which triggers the apoptotic death of a cell. The pathway starts with reception of a signal, and ends when the execution phase of apoptosis is triggered.

Identifier: GO:0097190
Synonyms: apoptotic signalling pathway; induction of apoptosis by extracellular signals
Parent terms: is a signal transduction; part of apoptotic process
Child terms with annotated genes: release of cytochrome c from mitochondria (27); granzyme-mediated apoptotic signaling pathway (1); hormone-mediated apoptotic signaling pathway (3); extrinsic apoptotic signaling pathway (106); intrinsic apoptotic signaling pathway (169); apoptosome assembly (2); mitochondrial outer membrane permeabilization (7)
Aspect: biological process
Evidence codes: IBA biological aspect of ancestor; IDA direct assay; IEA electronic annotation; IGI genetic interaction; IMP mutant phenotype; ISO sequence orthology; ISS sequence or structural similarity; TAS traceable author statement

Genes annotated directly (38):
- Pawr (pro-apoptotic WT1 regulator): acts upstream of or within, IGI with Daxx PMID:12917339; IGI with Dapk3 PMID:12917339 | involved in, IBA
- Bax (BCL2-associated X protein): acts upstream of or within, IMP PMID:12925707; IMP PMID:14507967 | involved in, IEA; ISO
- Spn (sialophorin): acts upstream of or within, IDA PMID:10429671
- Cd28 (CD28 antigen): acts upstream of or within, IDA PMID:10429671
- Ticam1 (TIR domain containing adaptor molecule 1): acts upstream of or within, IMP (occurs in macrophage) PMID:12872135
- Sgpl1 (sphingosine phosphate lyase 1): involved in, ISS; IEA; ISO
- Tnfrsf1a (tumor necrosis factor receptor superfamily, member 1a): acts upstream of or within, ISO
- Tradd (TNFRSF1A-associated via death domain): acts upstream of or within, ISO
- Bbln (bublin coiled coil protein): acts upstream of or within, IMP PMID:32569872
- Dido1 (death inducer-obliterator 1): acts upstream of or within, IDA PMID:10393935 | involved in, IEA
- Tfpt (TCF3 (E2A) fusion partner): involved in, ISS; IBA; IEA; ISO
- Shh (sonic hedgehog signaling molecule): involved in, IDA PMID:11044396
- AY074887 (cDNA sequence AY074887): acts upstream of or within, IDA (occurs in mesenchymal stem cell; occurs in primary palate mesenchyme) PMID:16963447
- Umod (uromodulin): acts upstream of or within, IMP PMID:28990932
- Bbc3 (BCL2 binding component 3): acts upstream of or within, ISO PMID:11572983 | involved in, ISO
- Pde3a (phosphodiesterase 3A, cGMP inhibited): acts upstream of or within, ISO | involved in, ISS; IEA; ISO
- Cd24a (CD24a antigen): acts upstream of or within, IDA (occurs in DN3 thymocyte) PMID:14707049; IDA (occurs in DN4 thymocyte) PMID:14707049; IDA (occurs in double-positive, alpha-beta thymocyte) PMID:14707049; IDA (occurs in precursor B cell) PMID:8920854; 2 more
- Pidd1 (p53 induced death domain protein 1): acts upstream of or within, IGI with Apaf1 PMID:16183742; IGI with Cradd PMID:16183742; IGI with Casp2 PMID:16183742
- Casp8 (caspase 8): acts upstream of or within, IDA PMID:16183742 | involved in, IEA; ISO
- Anxa6 (annexin A6): involved in, IMP PMID:23341998; IBA
- Casp7 (caspase 7): involved in, IDA PMID:16183742
- Cd3e (CD3 antigen, epsilon polypeptide): acts upstream of or within, IDA (occurs in immature alpha-beta T cell) PMID:8666928
- Bad (BCL2-associated agonist of cell death): acts upstream of or within, IDA PMID:11717309; IMP PMID:12931191; IDA PMID:15231831
- Casp3 (caspase 3): acts upstream of or within, IDA PMID:16183742
- Casp2 (caspase 2): acts upstream of or within, IDA PMID:12477715; IDA PMID:16183742
- Fasl (Fas ligand): acts upstream of or within, IDA PMID:15629131; IDA PMID:7511063 | involved in, IEA; ISO
- Trp53 (transformation related protein 53): involved in, ISO; IEA
- Tnf (tumor necrosis factor): acts upstream of or within, IDA PMID:15629131; IDA PMID:8208546; ISO
- Acvr1c (activin A receptor, type IC): involved in, ISO; IEA
- Daxx (Fas death domain-associated protein): acts upstream of or within, IGI with Dapk3 PMID:12917339; IGI with Pawr PMID:12917339 | involved in, IBA
- Dapk1 (death associated protein kinase 1): involved in, TAS PMID:7828849; IEA; ISO
- Dapl1 (death associated protein-like 1): involved in, IBA
- Tm2d1 (TM2 domain containing 1): acts upstream of or within, IDA PMID:11278849 | involved in, IBA
- Fas (Fas cell surface death receptor): acts upstream of or within, IDA (occurs in T cell) PMID:7511063; IDA (occurs in immature alpha-beta T cell) PMID:8666928 | involved in, ISO
- Dapk3 (death-associated protein kinase 3): acts upstream of or within, IGI with Daxx PMID:12917339; IGI with Pawr PMID:12917339; IDA PMID:9488481
- Cradd (CASP2 and RIPK1 domain containing adaptor with death domain): involved in, ISS; IEA; ISO
- Cd5 (CD5 antigen): acts upstream of or within, IDA PMID:10429671
- Dap (death-associated protein): involved in, IBA; IEA; ISO

Genes annotated directly: involved in, IEA; ISO (14):
Smad3, Pycard, Syk, Nodal, Cav1, Ppard, Ptgis, Card9, Bak1, Fadd, Hip1, Bcl10, Moap1, Map3k5

Genes annotated directly: involved in, ISO (8):
- P2rx4 (purinergic receptor P2X, ligand-gated ion channel 4)
- Cdkn2a (cyclin dependent kinase inhibitor 2A)
- Slfn2 (schlafen 2)
- Clec7a (C-type lectin domain family 7, member a)
- P2rx7 (purinergic receptor P2X, ligand-gated ion channel, 7)
- Diablo (diablo, IAP-binding mitochondrial protein)
- Vdr (vitamin D (1,25-dihydroxyvitamin D3) receptor)
- Slfn1 (schlafen 1)

Genes annotated directly: involved in, IEA (6):
- Apaf1 (apoptotic peptidase activating factor 1)
- Casp8ap2 (caspase 8 associated protein 2)
- Jak2 (Janus kinase 2)
- Mllt11 (myeloid/lymphoid or mixed-lineage leukemia; translocated to, 11)
- Trp63 (transformation related protein 63)
- Trp73 (transformation related protein 73)

Further genes annotated to more specific terms (231):
Acvr1b, Aen, Aifm1, Aldh2, Arl6ip5, Atad5, Atf2, Atf4, Atm, Atp2a1, Atp2a3, Atp7a, Bag3, Bag6, Bcl2, Bcl2a1a, Bcl2a1d, Bcl2l1, Bcl2l10, Bcl2l11, Bcl2l2, Bcl3, Bex3, Bid, Bloc1s2,
Bnip3, Bok, Brca1, Brca2, Brsk2, Casp12, Casp6, Casp9, Cck, Cd27, Cd70, Cdip1, Cdkn1a, Cebpb, Cflar, Chac1, Chek2, Clca3a2, Clu, Coa8, Crh, Crip1, Cuedc2, Cycs, Cyp1b1,
Dab2ip, Ddit3, Ddit4, Ddx3x, Ddx47, Ddx5, Dedd, Dedd2, Dele1, Dnajc10, Dyrk2, E2f1, E2f2, Eaf2, Eda2r, Ei24, Eif2ak3, Ep300, Epha2, Erbb3, Ercc2, Ercc6, Ern1, Ern2, Ero1a,
Esr2, Eya2, Fgf10, Fgfr2, Fgfr3, Fhit, Fnip2, Foxo3, Fzd9, G0s2, Gabarap, Ggct, Gpx1, Gsk3a, Gsk3b, Gskip, Hic1, Hint1, Hip1r, Hipk1, Hipk2, Hmox1, Hras, Htra2, Ier3,
Ifi204, Ifi207, Ifi27l2a, Ifi27l2b, Ifng, Igf1, Ikbke, Il12a, Il18, Il1a, Il1b, Il2, Il3, Il33, Il4, Inhba, Ins2, Itgav, Itm2b, Itpr1, Jmy, Jun, Kcnq2, Kcnq3, Kitl,
Krt18, Krt8, Laptm5, Lcn2, Lgals12, Mael, Map2k4, Mapk9, Mapt, Mbd4, Mcl1, Melk, Mettl21c, Mknk1, Mknk2, Mlh1, Msh2, Msh6, Mybbp1a, Myc, Nbn, Ndufa13, Nf1, Nfatc4, Nfkbiz,
Ngf, Ngfr, Nlrp1a, Nlrp1b, Nol3, Nupr1, Parp2, Pdcd10, Pdk1, Pdk2, Pdpk1, Perp, Phlda3, Pik3r1, Plscr1, Pmaip1, Pml, Pnp, Polb, Pou4f1, Pou4f2, Ppp1r13b, Ppp2r5c, Prkca, Prkdc,
Prnp, Qrich1, Raf1, Rhot1, Rhot2, Ripk1, Rnf186, Rnf41, Rnf7, Rock2, Rps27l, Rrp8, Scn2a, Selenok, Sfn, Sgpp1, Shisa5, Sirt1, Siva1, Smad4, Snw1, Sod2, Sort1, Spi1, Stk11,
Stk24, Stk25, Tgfb1, Tgfb2, Timm50, Tlr3, Tmbim6, Tmem109, Tmem117, Tmem238l, Tnfrsf10b, Tnfrsf12a, Tnfrsf1b, Tnfrsf22, Tnfsf10, Tnfsf12, Topors, Trib3, Trp53bp2, Uaca, Ube2k, Ube4b, Usp28, Vdac2, Wwox,
Xbp1, Xpa, Zdhhc3, Zfp110, Zfp385b, Zfp622
